# Tissue expression cluster 17: Intestine - Digestion

Organism: Homo sapiens
Source: Human Protein Atlas

Genes (98):
AGR2, ANO7, ARL14, ATP10B, ATP8B1, B3GNT3, B3GNT6, B4GALNT3, BAIAP2L1, BRCC3, C9orf152, CA4, CA7, CANT1, CAPN5, CAPN9, CCL11, CDC50B, CDH1, CDK8, CEACAM1, CEACAM5, CEACAM7, CIST1, CLDN3,
COXFA4L3, DPP3, ENSG00000267881, ERN2, ETHE1, FER1L6, FFAR4, GAL3ST2, GALNT12, GALNT4, GALNT5, GALNT7, GFPT1, GMDS, GPR15, GPX2, IGHA1, IGHJ4, IGHJ5, IGHV2OR16-5, IGHV6-1, INSL5, LIPH, LRATD1, LYPD8,
MKRN2OS, MS4A12, MUC12, MYO5B, NAT1, NOX1, NXPE1, NXPE4, OTOP2, PIGG, PLA2G10, PLEKHG6, PRAC1, RAB27A, REEP3, RETNLB, RFLNA, RNPEP, SATB2, SCAMP2, SDCBP2, SHROOM3, SLC22A23, SLC26A2, SLC9A2,
SMIM15, SMIM33, SQOR, SRC, SRI, ST14, ST6GALNAC1, STAP2, STX19, STYK1, SYTL2, TJP3, TM9SF2, TM9SF3, TMEM238L, TMEM62, TMEM87B, TOR1B, TRPA1, TXNDC11, UGT1A8, VSIG2, ZSCAN16
